Organism: Mus musculus
Source: Mouse Genome Informatics, Mammalian Phenotype annotations of single-gene genotypes

Genes whose perturbation gives this phenotype (1):
- Hmbs (hydroxymethylbilane synthase): Hmbs<tm1.1Rjde>/Hmbs<tm1.1Rjde> PMID:30615115

Phenotype: decreased myelin sheath amount
reduction in the amount of myelin surrounding nerve fibers or axons
Identifier: MP:0020456
Synonyms: hypomyelinated; reduced myelin sheath amount
Parent terms: is a abnormal myelin sheath amount
